Organism: Homo sapiens
Source: ChEA3 tissue library, lung
Content: genes co-expressed with the factor in samples of this tissue

Co-expressed genes (300):
EXPH5, PDHX, CTB-50L17.14, MSRB2, ZNF630, GRIN3B, MGC2752, CDKL5, RP11-290O12.1, ATAD5, SEPTIN9, RNASEK-C17orf49, MED18, LDHBP1, RP11-475C16.1, GRM6, CARM1LP, SLAMF6, UBA52, RPL21P119, RP11-401E14.3, TSPY16P, USP9YP24, RP11-441G8.1, TSPY21P,
CH17-184J24.5, RP11-564H18.1, AC005042.1, AC006499.9, AC008622.1, AC008641.1, AC011380.1, AC012363.1, AC015818.6, AC016734.1, AC018902.1, AC022210.1, AC026449.1, AC055866.1, AC063956.1, AC063956.2, AC069499.1, AC073130.2, AC104581.1, AC105009.1, AL049872.1, AL135842.1, AL138751.1, AL158839.1, AL356135.1,
AP001888.1, CH17-184J24.2, CH17-184J24.3, CH17-184J24.4, CH17-220P3.1, CH17-220P3.2, CH17-220P3.3, CR759815.1, CR847794.1, GU182354.3, GU182354.5, GU182358.3, IGHD1-1, IGHD1-14, IGHD1-20, IGHD1-26, IGHD1-7, IGHD1OR15-1A, IGHD1OR15-1B, IGHD2-21, IGHD4-11, IGHD4-17, IGHD4-23, IGHD4-4, IGHD4OR15-4A,
IGHD4OR15-4B, IGHD5-12, IGHD5-18, IGHD5-24, IGHD5-5, IGHD5OR15-5A, IGHD5OR15-5B, IGHD6-13, IGHD6-19, IGHD6-25, IGHD6-6, IGHD7-27, IGHVIII-22-2, NMTRS-TGA3-1, RP1-66C13.2, RP11-1437A8.2, RP11-145M9.2, RP11-147B8.3, RP11-157B13.10, RP11-23E10.5, RP11-324E6.8, RP11-453N3.7, RP11-467N20.8, RP11-468N14.8, RP6-166C19.17,
RP6-166C19.18, RP6-166C19.20, RP6-166C19.23, TRBD1, TRDD1, TRDD2, TRDD3, TRIM60P10Y, WI2-1043J20.1, IGHD2OR15-2A, IGHD2OR15-2B, RP11-483E23.10, CTD-2579N5.4, RP11-586K12.7, RP11-373F14.1, RP11-32B5.4, RP11-1236K1.11, RP11-483E23.12, RP11-536P16.11, CTD-3216D2.4, RP4-655C5.7, RP11-160K17.1, RP11-1437A8.7, RP11-23E10.7, AC010086.5,
RP11-395E19.5, RP5-1014O16.9, IGLV3-31, IGLVVII-41-1, IGLVI-42, RP11-373F14.2, PNPLA4P1, RP11-733D4.2, ELOCP14, ELOCP7, RP11-450H5.3, AC097463.2, ELOCP13, WI2-2221J1.1, RP5-1114G22.1, USP9YP17, RP11-435I10.6, IGHD3OR15-3A, IGHD3OR15-3B, RP11-541G7.4, RP1-66C13.1, IGHVIII-5-1, RP1-37N7.7, AL162426.1, RP11-790L1.3,
TRBV5-2, MTND3P3, AC126407.1, KRTAP9-10P, MTND1P1, USP9YP22, MTND4LP25, RP11-5C23.4, AC127391.3, RP11-24P24.1, IGHVII-1-1, SNX3P1Y, RP11-213N20.1, RP11-461G12.2, RP11-25L5.2, CTD-2526L21.2, SNRPGP7, RP11-296L20.1, IGHVIII-67-3, HMGB1P22, AP000457.2, RP11-1299A16.1, RP11-485B17.12, RP13-526J3.1, MTCYBP6,
RP11-586K12.5, GNG5P5, BPY2DP, CT476828.1, CT476828.10, CT476828.12, CT476828.13, CT476828.14, CT476828.16, CT476828.17, CT476828.18, CT476828.19, CT476828.2, CT476828.23, CT476828.24, CT476828.25, CT476828.3, CT476828.4, CT476828.6, CT476828.9, FAM90A22, RP11-108F14.1, RP5-1021I20.7, AC009491.1, RP11-863N1.4,
FXYD6P3, ELOCP5, TRIAP1P1, RP11-809F4.4, RP11-17E15.1, MTCO1P56, RP13-483F6.2, RP11-552E4.4, RP1-60G11.1, RP11-567B20.1, DLGAP5P1, RP11-338I24.1, RP11-157B13.1, RP11-157B13.14, IGLVVI-22-1, RP4-562D20.2, RP11-344N17.13, AC027124.3, RP11-281H11.2, OR7G15P, CYP3A137P, ELOCP4, RP11-31A23.1, RP11-474O21.2, IGLJ4,
CTD-2230M5.1, AC008834.2, RAB9AP1, RAB9AP3, RP11-397K18.1, RP11-118M12.1, RP11-139F9.1, RP11-359P18.6, RP11-686N4.1, RP11-23B5.2, OR4X7P, CTC-258N23.3, CHEK2P4, KRTAP20-4, AC137527.2, RP11-657G5.2, RP11-654C22.1, AL133475.1, RP11-109F19.1, CYP3A54P, KRTAP19-10P, RPS29P26, DEFB108A, CT476828.15, CT476828.7,
CT476828.8, HNRNPDLP3, AC087499.8, RP3-491M17.1, RPS27P18, GU182339.6, RPL35AP12, RP13-34L8.7, GS1-466O4.5, AC087651.2, RP11-110F24.1, AC010154.2, RP11-483E23.7, AC017019.1, MTND3P8, GS1-115M3.4, TSEN15P3, TRAPPC2P3, SS18L2P2, RP11-74M13.3, AL645922.1, CR753845.1, RP11-390C19.1, DEFA11P, RP11-147B8.2,
RP11-275O4.4, GNG5P1, RPL18AP17, IGLVIV-53, RP5-824H1.1, MED13P1, TEX28P1, TEX28P2, KRTAP19-2, DAPL1, RP11-164O23.5, RP11-1O2.2, RP11-762J3.1, MTND4LP19, RP11-331O9.2, MRPS18BP1, RP1-85D24.4, IGKV3D-34, ZYXP1, TSPY18P, TSPY19P, UBE2V1P10, RP11-492L8.1, RP11-161P17.2, IGHVII-67-1

Transcription factor: ZNF764 (zinc finger protein 764)
